Organism: Drosophila melanogaster
Source: FlyBase gene groups

Members (6):
Alg1, Alg11, Alg12, Alg2, Alg3, Alg9

Gene group: Dolichyl pyrophosphate mannosyltransferases (PPDMANT)
Identifier: FBgg0001326
Parent terms: subgroup of Mannosyltransferases (MANT)
